# Arnt2 (aryl hydrocarbon receptor nuclear translocator 2) (part 3 of 3)

Organism: Mus musculus
Source: TFLink, small- and large-scale evidence

Targets, continued:
Tpx2 Fut10 Kif21a Ubr4 Cisd1 Orc1 Ddx10 Hacl2 Srsf1 Setd1b Hsdl2 Dag1 Parp8 Polr1has Zc3h10 Ccng2 Cnot9 Acss2 Ap4b1 Shisa6 Polr2k Mettl18 Fam222a Tbx18 Tcf20
Arhgap21 Spink13 Pgbd5 Cdadc1 Ckb Rap1gap Rad9a Galnt9 Zfp971 Sec61g Timcc Mafa Ctns Etv3 Snurf Ppfia2 Med6 Cep63 Tefm Ddx19a Nelfe Cdc42ep3 Cog6 Oscp1 Veph1
Fyco1 Slc20a1 H2ac12 Hmga1 Plekhh2 Dhcr24 Sertad2 Slx4ip Nadsyn1 Vps41 Socs6 Lef1 Slc12a5 Rnf181 Asphd1 Mau2 H2ac4 Dtna Crim1 Zfp638 Kcnj2 Xpr1 Rnf185 Haus6 Rpusd4
Ahrr Rhog Katnbl1 Serpine2 A930033H14Rik Ralbp1 Ncan Plpbp Naglu Nexn Cipc Pcdhgc4 Nipal1 Slc9a7 Sbk1 Foxo3 Adcy9 Agpat5 Zcchc14 A130057D12Rik Cenatac Ppp1r9b Rhoq Otud5 Nrxn2
Ndufv1 Apip Bok Sim1 Zbtb5 Atg5 Hyal3 Nde1 Zbtb8a Phkg2 Dnpep Traf2 Xpot Npr1 Casc3 Nyap2 H2ac20 Pecr Bche Ptpn4 Carf Slc68a2 Cnn3 Zswim3 Lrrtm3
BB014433 Aplf Fbxl9 Thoc1 Cirsr Fv1 Mtbp Psenen Zcchc18 Zfp712 Sp7 Ncdn Znrd2 Clrn1 Hspa8 Trdv1 Trmu Tmod1 Med24 Uvssa Akap10 Gpi1 Lrrc40 Rpia Vwa1
Pbx3 Ifrd1 Slco5a1 Btbd17 Dcx Upf2 Ostc Prmt9 Taf3 Sumo2 Ercc2 Trappc3 Slc36a1 Snrnp40 C1qtnf2 Trmt2a Man1a2 Cfap74 Cxxc1 Tbxas1 Mvk Bbs4 Vgll3 Tmed3 Fubp3
Decr2 Cpeb3 Ntng2 Atrip Ubiad1 Zfp189 Tyrp1 Pcsk4 Slx1b Nbeal1 Arpp19 Mgrn1 Utp11 Xpo4 Kras Tecpr2 Ufm1 Tgfb1 Ace Sec22b Fam135a Ccdc138 Cdkn2d Tyw3 Rgs9
Rnf113a2 Hmgcs1 Klhl9 Ola1 Prss36 Zbtb40 Syne1 Odad4 Reep1 Srd5a1 Lnpk Klhl1 Rnf41 Slc25a13 Ppp3r1 Kremen2 Isg20 Camta1 Rnpepl1 Ybx2 Abhd4 Polr2d Msl3 Zfp93 Rnd1
Slco1c1 Cherp Gipc2 Iqsec1 Dnm3 Dtx3 Siva1 Taf7 Med22 Jagn1 Spata4 Tbrg4 Asb8 Traf3ip2 Ppig Kif20a Pstpip1 Pwwp3b Tmem177 Ube2n Mgat5b Adcyap1r1 Msmo1 Or12j5 Slc25a22
Nek4 Gnat1 Trp53bp2 Swi5 Gfus Gcdh Lca5l Casp9 Uqcrc1 Pold2 Golt1b Atpaf2 Dcaf11 Dgkh Gpr12 Zfp759 Or52h1 Slc25a46 Arhgef3 Cdh8 Dap Ndufs3 Lrrc45 Bicd2 Gm266
Scgb1c1 Exog Ttll11 Tsr2 Fkbp3 Scn3a Nup155 Rras Gmps Rasa3 Arhgap20 Or52d3 Nme4 Zfp282 Alkbh5 Lhx1 Tinf2 Airim Chek1 Ppp2r5b Epb41l5 Sgce R3hdm2 Rbm25 Slc24a2
Hlcs Plxna1 Snap23 Gapdh Anln Spc25 Brd9 Ythdf3 Mgat4c Rpp25l Atn1 Mlc1 Clcn2 Cox5b-ps Epc1 Txnrd1 Tubgcp6 Tpd52l1 Dennd5a Ncbp2 Ints11 Rbm41 Onecut1 Pdzd11 Capn10
Ankrd33b Plxnb1 Ubfd1 Snx29 Zfp454 Birc5 Dhfr Gstcd Tshz3 Dusp11 L3mbtl1 Elp6 Bbof1 H4c1 Dxo Osbp Slc7a4 Prdm15 Gm5089 Inhca Jakmip3 Acvr1b Gm3739 Msi1 Trub1
Maml3 Cryz Tmem234 Camk2b Zfp606 H3c1 Ndufaf6 Rfc4 Cdc73 Dym Afg3l1 Cdk11b Dennd1b H2az1 Tdrkh Ell2 Ptma Trp53 Gckr Jmjd6 Naxe Ssr2 Zc3h3 Dusp6 A830005F24Rik
Ywhag Gdnf Utp15 Akap8l Angel1 Opcml Slc26a7 Cyp11a1 Pet100 Zfp27 Fam174a Cebpz Nmt1 Bcs1l Wdr93 Gm29427 Ndufb7 Pik3c3 Mrto4 Chd5 Dcbld1 Wdr86 Mbip Thoc6 Eaf1
Hsf2 Slc35b4 Prkaa2 Il1r2 Nsd3 Mrpl47 Glis1 Nrdc Glrb Arglu1 Arrb2 Zfp428 Sned1 Jtb Caskin2 Slc39a1 Cog1 Kcnu1 Zfp157 Anks3 Brcc3 Pgm2 Tnip2 Tmem186 Rab39a
Pitpnm3 Synpo Elf1 Naa10 Gm29609 4933424G06Rik Rlim Sec23ip Arpc5 Plcg2 Them6 Znfx1 Hprt1 Kdm4d Crocc Atp5me Rhoa Vmn2r120 Fam50a Zbtb7a Nop10 Srcin1 Rpl13 Sesn2 Ntpcr
Dlg4 Ntng1 Or10j27 Fam219a Caln1 Ing3 Nup42 Cluh Pak3 Vsig10 Abca8b Ror1 Lpin2 Ado Akr1b1 Eid1 Brms1l Mib2 Matr3 Zranb1 Agps Dctn4 Anapc15 Gas1 Dmwd
Unc119b Insig2 Kctd21 Tcea1 Zc3h7a Stmn3 Dalrd3 Elp2 Dio2 Neurl4 Fank1 Dgat1 Ap2a2 Ppih Dcaf15 F10 Zfp61 Arl5a Triqk Gga3 Ranbp2 Tango2 Ift27 Ppp1r3d Gabbr1
Alg6 Rexo5 Rbm34 Csmd3 Stox2 Ccdc74a S1pr2 4833439L19Rik Eef1akmt4 Zcchc17 Gpld1 Rhbdf1 Pnpla3 Rtel1 Cenpk Cracdl Gm2237 Dcdc2a Nell1 Uchl3 Fxr1 Inf2 Washc2 Plekhm1 Prtn3
Ebp D8Ertd738e Mroh7 Zfp580 Ip6k2 Syt4 Fam193b Zfp970 Sf3b3 Pex12 Epha6 Ttc32 Cdkn3 Ablim3 Dnal1 Kdm3b Zfp207 Rnf152 Gpr180 Kdelr3 Rcan2 Zgpat Commd10 Slc43a2 Ppargc1b
Ccdc121 Fbxo36 Zscan26 Vav3 Zfp58 Ttll5 Mrps18b Sephs2 Zrsr2 Shc3 Ap1s1 Sh2b3 Mospd2 Nalf2 Snapc1 1500011B03Rik Agap3 Dnajb2 Hif1a Gjb6 Tigar Stpg2 Amdhd1 Psd3 Cgref1
Fam43a 2010315B03Rik Dop1b Ddb2 Larp1b Siah1a Sp1 Lyrm2 Gm11168 Gm29394 Ucma Slit1 Kcnn2 Atp5if1 Nelfa Stk16 Rbm12b2 Rell2 Pptc7 Gmnc Rbm17 Sp4 Spcs3 Numbl Entpd7
Clasrp Dock1 Unc13a Kif2a Gm9925 Catsper2 Uevld Faim Akap9 Nckipsd Celf3 Tlcd3b Prpf40b Ccdc32 Gm10699 Mtus1 Dennd2b Ttc8 Npnt Abtb1 Rrp36 Cpn1 Col16a1 Exosc8 Tnn
Fam169a Slc38a12 Pdlim7 Cdk12 Rnps1 Serpine1 Med12 Ero1a Psmf1 Aspscr1 Mtrf1 Zfp354a Trit1 Csnk1g3 Man1b1 Grwd1 Pqbp1 Lrp2bp Top3a Nckap5l Depdc7 Cep83 Apoo Anapc11 Capn2
Rae1 Cenpo Drc4 Ahcyl2 Epx Gtf2b Srebf1 Elmod1 Exosc1 Emc3 A730049H05Rik Hyal1 Pih1d1 Cfap54 Lemd3 Atp5pd Rfxank Polr2l Mroh1 Rabggta Col11a1 Tomm5 Kcnq5 Spa17 Plagl1
Notch1 Vegfd Lmf1 Aacs Tgs1 Fchsd2 Hnrnpul2 Rpp14 Pcdh9 Srcap Qki Rrn3 Fdx1 Mtnap1 Exd1 Prkra Gm10720 Hemk1 Cnbp Galnt11 Ccne1 Vps13a Kcnip3 Map3k1 Selenot
Ino80 Med8 Plekhh1 Dusp5 Ddx18 Hsd17b12 Aasdhppt Ncaph Ankmy1 Dnajc1 Glt28d2 Socs5 Tmub2 Cct4 Trmt61a Abl1 Snd1 Tradd Foxo6 Acap3 Itpr2 Kcnk2 Acacb Scrib Disp2
Tmeff2 Eif5 Gm3468 Plxdc2 Ppp1r3g Mrnip Trib2 Pax1 Dll1 Cwc27 Atf1 Xylt1 Flt3l Pdzrn3 Pgam1 Ocln Myd88 Polr3d Rtn2 Rplp1 AI987944 Trim27 Gm9903 Gsn Gm10722
Vax1 Gtf2h2 4930558K02Rik Cdyl Tmem218 Steap1 Sac3d1 Ddx41 Slc9d1 Ppp2r3d Rragc Cep72 Trim28 Col1a2 Ctu2 Gprin3 Nedd4 Zbtb20 Commd1b Tvp23b Vdac2 Hes6 Tex261 Atoh1 G6pdx
Klc2 Pdik1l Dlx2 Rarb Igf1r Apc2 Ctdsp2 Itpkc Sap30l Mpped1 Trpm2 Ssc4d Adap1 Rpgrip1 Ogg1 Ythdf2 Dpy19l3 Rmp64 Ints1 Uxt Nprl2 Snx8 Zfp629 Ctcf Glud1
Cnbd2 Cox15 Plbd2 Rbl2 Cenpb Cycs Tbc1d10b Slco1a5 Pdcd7 Sptan1 Baiap3 Ank Pomt1 A430033K04Rik Cand2 Sec61a2 Rbks Wee1 Epop Clint1 AI854703 Epm2a Ntaq1 Lrrc59 St8sia4
Tmem217 Ofd1 Sidt1 Gm26920 Vkorc1 Pdxk Mfge8 Trnt1 Pgrmc1 Gm10447 Slc43a1 Phpt1 Dicer1 Thoc2l Aire Chrd Pex14 Daxx Copb2 Gna12 Bcl11b Mcts2 Elmo2 Mymk Pex26
Sdhaf2 Lonrf2 Magi3 Cln6 Msh6 Aktip Dhrs1 Nkapd1 3110082J24Rik Dgcr6 Pclaf Slc22a12 Pitpnm1 Pan3 Zkscan8 Rbm27 Ndst4 Sugt1 Kdg4 Pfkl Zscan20 Polr1g Dcaf4 Zc3h12b Cyth1
S100a10 Cnnm4 Cstad Srf Mrpl12 Zfp235 Pde4d Camk2a Eps15l1 Psmc3ip Lrsam1 Kbtbd7 Zscan29 Nphp3 Cdc20 Cdkn2a Igfbp5 Gusb Chrm3 Klhl17 Sgsh Pih1d2 M6pr Mbp Rad21
Mcf2 Zfp704 Zfp950 Agbl3 6820408C15Rik Cpeb2 Inka2 Nudt1 Usp30 Tmem8b Abcd4 Cnksr2 Lta4h Drc3 Ro60 Terf2ip Gm37988 Natd1 Atp6v0c Cdk10 Cdon Eif3l Atp1b2 Micall2 Kcnk6
Ppp1r12c Cdc23 Atg4b R3hdm4 Cdk16 Suz12 Vamp3 Eif4a3 Srrt Pop5 Pacsin1 Hmces Commd2 Prelid3b Immp1l Ccdc57 Thyn1 Mrpl37 Pdcl Vrk1 Ppp1r14c Rims3 Agtrap Aspm Ier5l
Satb1 Dbnl Nsmf Pald1 Tmem185b Mgst3 Unc45a Idnk Rbm19 Wnt7a Vps33a Dph5 Cops6 Hdac7 Ackr3 Epha3 Nsmce2 Mtfr1l Tmem160 B9d2 Ehd2 Tpm2 Acad11 Kctd20 Gnptg
Aar2 Phykpl Crlf3 Hspe1 Prpsap1 Rspry1 2310022A10Rik Atxn2 Cd109 Ddx21 Spr Cda Eif1ax 9430015G10Rik Tox2 Spef1l Tstd3 Wdr73 Mrpl39 Esrrg Ghrh Trappc6a Thoc3 Urod Rbm18
Serpinb8 Sik3 Cdca8 Npy Trim35 Cited1 Plch1 Vps29 Cbr4 Mtfr2 Pgpep1 Gstm1 Nucb1 Lsm11 Ankrd44 Taf9 Zgrf1 Rnf19b Zmat1 Ehhadh Fgf22 Gli1 Slc31a1 Tada1 Mrpl1
Lzts1 Mbtps2 Cdk5rap3 Smim26 Inpp5e Tfam Hip1 Tent4b Zfp462 Efnb2 Sars2 Septin6 Nkapl Cfap65 Arpc3 Ccdc61 Per2 Grin2b Lyn Polr3f Ccl25 Thsd4 Ddx20 Tceal9 Tmem176b
Rubcn Lpgat1 Tmem208 Wasf2 Plekho1 Ly6g6e Rab5c Eif3m Usp1 Uqcc1 Tmem50a Arid2 Ptprt Haus5 4933430I17Rik Cyfip2 Taz Tnfsf13 Atp6v1a Zfp276 Clk3 Ociad2 Tmem237 Ube2q1 Efemp2
Ndufaf7 Atg4c Ap3b2 Psen2 Perp Selenom Wdr53 Rab3gap1 Spryd3 Strada Bcan Dchs1 Lix1 Sugct Hdhd5 Copa Shb Slu7 Laptm4b Cdiptos Dram1 Ccdc97 Rangap1 Pakap Pepf
Mettl17 Ube2o Tmem222 Lacc1 Fkbpl Vegfc Ccdc93 Tpd52 Cbfb Cxcl5 Poc1b Cited2 Map4k5 Igkv13-85 Nup107 Dhrs11 Trmt44 Ube2g2 Insyn2b Fyn Rbm26 Rab35 Pnpla8 Spock3 D630045J12Rik
C1qtnf4 Cwc22 Epb41l3 Rps28 Cyrib Siae Mrpl41 Serpini1 Gm3625 Rock2 Il10ra Sepsecs Mdn1 Slc35a1 Aldh4a1 Adi1 Flot1 Lck Brd1 Slc13a5 Cdc42bpb Map6 Erc2 Rpp38 Ppp1r3c
Umps Slitrk1 Thap1 Sema5b Trappc9 Fstl3 Rps15a Tnpo1 Zmynd11 Arhgap29 Tm2d2 Tbc1d8 Ppp1r3f Kcnip1 Pbk Fcor Rgmb Rpap3 Pou3f1 Fadd Dnaaf1 Arhgef11 Ncapg Atp5f1a Zbtb11
Cldn12 Polk Dzip1l Sfswap Ttf2 Trim3 Uqcrfs1 Klhl38 Vps39 Ndufb4 Akirin1 Cdk7 Ptch2 Phlpp1 Cstf2t Inca1 H2ac18 St8sia6 Sacs Mettl25 Ifnar1 Tkt Smim13 Cyld Cntn5
Rtn1 Gm9958 Tmem176a Herc3 Miga1 Slc48a1 Mtmr9 Acad9 Cdk1 Rusc2 Tial1 Lamc2 Pygb Pole Zmym1 Tprg1l Plk4 Smarcd1 Rab3d Sh3rf1 Qsox1 Cbx1 Rnf11 Armc8 Dbr1
Odr4 Clasp1 Dtx4 Magi1 Derl1 Rrbp1 Ccl7 Usp25 Nudt3 Cltc Ranbp3l Btbd2 Odad3 Lhpp Zfp398 Tec Ptges Senp3 Qtgal Nf1 Lrrc41 Pacrgl BC051142 Foxk1 Utp20
Kdm4c Tcp1 Loxl1 Dek Dram2 Itgbl1 Irx6 Acadm Bbs7 Eno4 Fancb Gm49486 Phkb Igf2bp1 Ankrd6 Pak6 Ccdc71l Slc41a1 Kcnab3 Lmbr1 Cttnbp2nl Tmem170 Fzd7 Ptbp1 Tmem69
Thap3 Atp6v0e Hnrnpl Tmem214 Psmb4 Tubb2a Sema6b Arhgdib Eif3d Slc8a2 Jmjd7 Fnbp4 Ints7 Camsap1 Maco1 Gna14 H2ac13 Safb2 Kcnh4 Akap11 Gba2 Lamtor1 Csnk2a2 Agbl4 Ccno
Cpne5 Clspn Utp3 Vasp Tlcd4 Syt17 Nudt8 Cav1 Eif2ak4 Cirbp Gatd1 Gm10644 Acss1 Pik3r1 Zfp319 Bcap29 Cnp Mta2 Dpy30 Polr2m Slc26a6 Ddx56 Nrn1 Mtarc2 Clic1
Tsen54 Nelfb Asl Fars2 Pdzd4 Vxn Cryzl2 Rgs4 Fbxl7 Phf23 Pygo2 Ccdc148 Denr Pdzd7 Hcfc1 Plppr4 4930503L19Rik Ptgfr Blzf1 Arih1 Zfp729b Dcc Epha10 Kbtbd2 Dzip1
Mybl2 Dusp16 Hspa1a Nit1 Hey2 Cyp2d22 Litaf Gtpbp1 Srr Hspa4l H1f1 Nab2 Prelid3a Gm10406 Yif1b Cybc1 Dctpp1 Pole4 Ppp1ca Ppp1r16a Crnkl1 Megf11 Marcksl1 Tes Zfp141
Rnaseh1 Pwwp2a Spsb3 Sfrp2 Aebp2 Sobp Tigd3 Isg15 Loxl3 Hmgb3 Cab39l Frmd6 Zfp941 Rab11fip1 Slc6a16 Kif23 Slc16a14 Prss16 Tulp4 Tubg1 Rundc3a Xpo1 Zmynd12 Cpq Dock9
Fhl1 Rcc1l Tulp3 Shpk Uckl1 Egr2 Prpsap2 Cdc34 Rcn2 Rhou E130114P18Rik En2 Calm3 Vsnl1 Proser1 Gimd1 Pus3 Zfp422 Pars2 Rab3a Sympk 4930519P11Rik Tmem216 Plk2 Popdc2
Vps4a B230217C12Rik Gdi2 Srsf5 Hdlbp Dock4 Rpl13a Parp11 Psma6 Atp13a1 Cdh24 Slc30a5 Prrc2b Rorc Ppil2 Virma Dnaaf19 Rab40b Cd82 Gm7008 Eepd1 Pstk Pcnt Flg Gabarapl2
Hpse Cfap20 Dmrta2 Atad5 Acot8 E2f3 Gria1 Zfp583 Icosl 6330409D20Rik Vapb Mmadhc Zfp467 Vpreb1a Bcl2l13 Tram2 Gm20390 Slc32a1 Lrch3 Plekha4 Osgepl1 Mb21d2 Fam193a Cdkn1a Pttg1ip
Cox11 Fastkd1 Nfatc3 Tubgcp5 Hsdl1 Neu2 Slitrk5 Mthfd1l Vps35 Cers5 Fgf2 Ccdc160 Zmiz1 Gpc6 Prrt2 Adamtsl2 Plekhg2 Rrm2 Tmem260 Mios Enpp3 Tedc2 Rgs3 Chd1l Uggt1
Camk2n1 Grin3a Galns Trpc3 Vcam1 Flywch2 Nbl1 Fastk Srm Atp6v1g1 Pcyt2 Hspd1 Crtac1 Pdk3 Zfp612 Polb Armh3 Apba1 Cep20 Tzmp1 Nemf Tpk1 Chek2 Farp2 Gm6793
Gcsh Hsd17b11 Il11ra1 Ndufa6 Parp16 Smim14 Kcnh3 Mrpl51 Rrad Kif16b H60b Pkdcc Niban2 B3galt6 Leprot Rtl5 Tmem178b Slc16a9 Kctd15 Iqub Matn2 Ccnt2 Mcts1 Thrap3 Rimklb
Sumo3 Slc2a1 Zfp51 Herpud1 Pals1 Abhd5 Adamts1 Mllt3 Amn1 Rps6kb1 B3gnt5 Olfml2b Shfl Armc9 Sec11c Ssx2ip Mettl26 Mrps2 Msantd2 Gls2 Polr1d Eid2b Dhcr7 G3bp1 Dcun1d5
Dcaf13 Gm5617 Tspan31 Cwf19l1 Mmgt2 Creg1 Slc22a21 Tcp11 Ttc5 Sdhaf3 Pnkp Prep Nrm Ubp1 Usp19 Mrps5 Usp37 Cetn3 Cenpw Nr4a1 Lrp11 Sec23a Pisd Wnk2 Mix23
Eif2b2 Tasor Cert1 Rgcc Ccdc28a Entpd1 Kyat3 Fkbp9 Klhl15 Wdfy3 H2-K1 Txn2 Dnajc27 Ctxn1 Camta2 P4ha1 Rxra Slc35e3 Rbm39 Rcbtb2 Hsp90aa1 Cspp1 Magi2 Baz2b Timm44
Rnft2 Snn Sla Ache Cr2 Cebpg Nudt16l1 Slc10a6 Cpne2 Map3k3 Snx13 Def8 Stxbp5l Fam227a Sptbn1 Psmb9 Gfra2 Snx33 Cnot7 Scfd1 Fbxo21 Myo7a Ier2 Obi1 Tob1
Fxyd6 Adipor2 Dhx36 Hdhd2 Auts2 Psma7 Trp53i13 Proser3 Sbds Eml6 Mctp2 Tmod2 Kcnn3 Sorl1 Rgp1 Gm28043 Mon1b Ralgps2 Nvl Fbxo32 Neil1 Pepd Tbcel Ypel5 Zfhx4
Ube2ql1 Itga1 Klf16 Hoxd1 Prkcb U2af2 Iscu Edc4 Dcaf17 Zfp119a Fgd3 Senp8 Fpgs Znhit1 Lamtor4 Rnf217 Zfp994 Or10d3 Rilpl2 Fam120c Zdhhc16 Dynlt1 Prpf31 Tshz2 Trp53i11
Dync1i2 Rufy2 Rbsn Mcc Wdr38 Mtss2 Acin1 Tff2 Hbp1 Mcub Pbld1 Vstm2a Ptpn21 Prrt3 Wdr43 Tent5b Nwd1 Aagab Senp5 Rpl23a Exosc7 Ttyh1 Csgalnact1 Ythdc1 Acadsb
Rai14 Ankrd9 Lypd1 Ndufs4 Shox2 Cd47 Mrpl28 Cnot12 Llgl1 Odad1 Osgep Med27 Ate1 Telo2 Calr3 Ercc6l2 Cyp39a1 Rspo3 Igf2r Tmem107 Slc25a15 Jpt2 Tpbg Mif4gd Pus10
Kif18a Ece1 Hdgfl2 Tnrc18 Eif4g1 Otof Gpx1 Snx21 Polr3g Rdh11 Fst Efr3b Bri3bp Fancg Slc68a1 Hhipl1 Cdc27 Rb1 Top6bl Sc5d Slc61a1 Rnf32 Pld5 Tacc3 Nme1
Bola1 Mast2 Zfp956 Ppie Heatr3 Arhgap32 Dhdh Zfp219 Gnao1 Wbp1 Cdh12 Tmem205 Selenbp1 Ccdc30 Ppp2cb Tle1 Mmut Sco1 Islr2 Nbas Itfg2 Fbxl18 Lipg Flad1 Ddi2
Tgds Fgf10 Large1 Tfap4 Spmip9 Tmem101 Abat Ppil1 Bin3 Gas2 Adarb1 Kif17 Cramp1 Zfp961 Mtx2 Tctn1 Kcnc4 Srsf12 Gnl2 Gprin2 Slc2a8 Irf8 Usp3 Jam3 Plekhg1
Tpi1 Abca8a Dnmt3b Tbx20 Scp2 Hibadh Mettl27 Tor1aip2 Cmtm6 Htr2c Fgf11 Pak5 Anapc16 Pif1 Ift56 Kif3b Plin3 Nfatc2 Endov Vezt Lrrc52 Limk1 Bcas3 Atp5f1d Cc2d1a
Ube2f Cdk6 Nsmce1 Setd6 Klf15 Zfp101 Wdr33 Mrpl34 Cnot1 Tnfsf18 Ldlr Lrrc7 Ubc Brinp2 Rapgef4 Fndc9 Hid1 Necap2 Mpg Atg14 Olr1 Sf1 Rbm22 Scyl3 Pias4
Ccdc17 Trim32 Cyp1b1 Tmem147 Fam20b Dnajc17 Ewsr1 Gtf2e2 Zfp696 Bace2 Fam3a Sp9 Ston1 Lancl1 Rnf139 Syt10 Dedd Dpy19l4 Tmed10 Ano6 Nr3c2 Ttc3 Srek1ip1 Tarbp1 Atf2
Gpc1 Entr1 Med13 Rapgefl1 Wdcp Gpc5 Tcf25 Ptgds Chid1 Pabpc1 Acbd4 Agrp Cntn6 Slc44a5 Dhx29 Tfb1m Hbq1b Ngly1 Timm22 Atxn2l Tspan13 Banf1 Pde5a Tnrc6a Enho
Reln Zbtb34 Paxx Cstf2 Bcl6 Zfp551 Ido1 Osbpl10 Mrps16 Mapk1ip1 Enah Slc6a19 Spin1 Fitm2 Qtrt2 Grin2d Gnas Wwp2 Pik3ip1 Fzd8 Zfp711 Mpnd Pdcd6 Irx2 Fam161a
Usp46 Tigd5 Atm Rhot1 Cfap410 Fam98c Cdk17 Xpc Hyal2 Mrpl15 Mcm8 Dtwd1 Strip2 Sec13 Ptprz1 Fam228b Dclre1a Trip4 Kcnj4 Trappc5 Yipf1 Rassf2 Uchl5 Pcdh8 Tmem11
R3hcc1 Fbxl19 Slc35d3 Bccip 8030441M13Rik Pus7 Ing1 Mecr Tpm1 Borcs8 Guk1 Vps11 Pak4 Zfp346 Pabpc4 Mkrn1 Irf3 Zfp579 Ptprn2 Gon7 Tsen15 Spg11 Resf1 Arhgap11a Usp18
Cbl Adgre5 Tmem231 Trim13 Atp23 Atg101 Atg4a Paqr4 Gprc6a Smad5 Rreb1 D430041D05Rik Mcm10 Dnah12 Cpsf6 Nek11 Hap1 Cetn2 Ccdc171 Map9 Spry1 St6galnac3 Slc60a2b Zfp568 D630036H23Rik
Gtf3c5 Morn1 Dpysl4 Cep170 Senp7 Gca Per3 Fuz Hycc1 Galp Phf24 Hic2 Dhx9 Gck Samtor Letm2 Sec31a Lrrfip1 G6pc3 Tbcb Cpsf1 Cfap210 Amdhd2 Nfs1 Cth
Sez6l Nrp1 Robo1 Ccsap Gcn1 Papolg Deaf1 Klhl29 Ptch1 Tnfsf9 Dpp3 Abcb9 Med25 Esr1 Kcnmb2 Fabp7 Cemip Efr3a Tmco6 Peg12 Nudt21 Cnep1r1 Ehd1 Inpp5d Serpinb6a
Mrpl14 Efcab12 Ldlrad4 Parva Slc25a30 Zfp949 Tdp2 Tgfb2 Ggt7 Krt222 Slc25a51 Icam5 Tmem109 Mpp3 Ctdspl2 Sft2d1 Pcnx3 Pygo1 Ppp1r1a Pank3 Iqce Ripk4 Fastkd2 Slc19a1 Ahcy
Fam187b Zfp516 Ccs Mib1 Eid2 Pi4k2a Cdkl2 Sbf2 Ptpra Tcea2 Zfp865 Tmed5 Rdx Pcp4 Lrrc56 Nog Npy1r Zfp663 Sppl3 Efcc1 Pcdhac1 Fbxl4 Vps13d Mrs2 Faap100
Ly6h Zfp963 Bet1l Malt1 Psmd3 Ccdc77 Msh5 Vrk3 Rars1 Zzz3 Cfap69 Homez Fbn1 Rilp Drc10 Mnat1 Rnf2 Cks2 Ift46 Ube2b Lgals8 Pcyox1 Tspyl1 Cdk5rap1 Npdc1
Nbeal2 Prdm6 Fgf15 Trim11 Twf2 Rrp15 Gdap2 Rab6a Cecr2 Pank4 Cachd1 Mrps12 Ssu72 Plce1 Rpl23 Cks1b Mia2 N4bp2l1 Ttc38 Plrg1 Zfp574 Pdrg1 Stxbp1 Rpl31 Lsm14b
Disp3 Btbd3 Zscan2 Otulinl Ormdl1 Evl Dnaja3 Thumpd3 Txnl4a Acad10 Pcm1 Lhfpl3 Triobp Lamp1 Steap2 Pnn Kcnv1 Rabif Klf7 Agrn Fbxo28 Ipo7 Slc35a3 Nfib Tab1
Gpr135 Card19 Dnase1l1 Mtx1 Gm20715 Tbc1d32 Sugp1 Bend3 E2f7 Rpl10a Ildr2 Blvra Xrn2 Ttc13 Sema3a Fhl2 Mfap1b Fam76b Kif4 Tlcd1 Adgrl3 Pbxip1 Mpp7 Slc15a2 Naa12
Gng4 Kcna1 Ppp3cb Rgs9bp Armcx1 Ripor2 Arl8a Ptpn11 Znhit2 Napg Grin2a Atp2b4 Pdcd5 Osbpl6 Eci1 Rack1 Dbn1 Ubald1 Cd274 A2m Crtap Dbp Hmgn1 Taf11 Etv4
Tyw2 Fstl5 Kcns3 Rcn1 Ndp Strbp 9430097D07Rik Ttc39a Abcc5 9530068E07Rik Thoc2 Srgap3 Sclt1 Xpo5 Ddx23 Camk2n2 Elmod2 Ybx1 Gdap1 Wdr35 Tcte2 Zfp60 Ciao1 Kdm5c Troap
Donson Adam19 C730034F03Rik Exosc9 Masp2 Psip1 Rwdd3 Timm50 Aifm2 Wdr41 Rasa4 Popdc1 Golga3 Vps13b Rps23 LTO1 Gmnn Grpel2 H2ac23 Ccdc181 Svop Zmym4 Polr2c Pdss1 Amt
Lysmd3 Rbm14 Elfn1 Ghr Gtf2ird1 Ninj1 Dhx32 Emilin2 Ap1m1 Abraxas1 Bclaf1 Yrdc Spaca9 Sst Triap1 Arhgap31 Katna1 Gm9837 Rps6 Prkab1 Alg14 Bag5 Trp53bp1 Macir Antxr2
Zbbx Pxdn Rfk Cln3 Kctd6 Mmgt1 Zc3h14 Parp3 Phgdh Crisp4 Suds3 Pafah1b3 Osbpl11 Inha Dusp15 Htr7 Zfp113 Sel1l3 Prkcsh Vgll2 Bcam Coq5 Ubxn4 Ascl4 Adar
Pdcd2l Cnnm1 Ski Zfp105 Chmp2b Uqcrb Bckdk Gtf3c3 Sirpa Slc25a40 Gtf2f1 Lmo7 Sec22c Syt1 Rhpn2 Dgkd Eif2ak3 Zfp444 Cldnd1 Mbd3 1700020L13Rik Plcb2 Slc66a2 Cep164 Gna13
Mrps9 Ppp1r35 Jph4 Cchcr1 Dnajb4 Shisa4 Pofut1 6030469F06Rik Pdpk1 Akap6 Smarcal1 Fgfbp1 Nnt Gorasp1 B9d1 Fbxo43 Impa1 Msc Scyl2 Bbip1 Nefl Ncapd2 Cnih1 Ntn3 Kat6a
Mtx3 Gch1 Usp28 Cabyr Cmpk1 Ireb2 Rragb Adam9 Aldh3a2 Spop Ush1g Ndufa10 Klf8 Xrcc2 Tssk6 Skic3 Arsk Tm9sf2 Drc8 Prkdc Kcnh6 Trrap Axdnd1 Mob3a Timm10b
Uap1l1 Jam2 Nalcn Snapc5 Tmem106b Spink10 Onecut2 Exph5 Lxn Stim2 Tspan18 Rchy1 Ptpn22 Ppp1r13l Neurl2 4933406P04Rik Irak1bp1 Gng2 Slc37a3 Fads6 Aarsd1 Dis3l2 Map3k7 Rab23 B3glct
Mis18a Pacrg Usp38 Idua Atp5mc3 Sema3b Tsnaxip1 Mmp13 Adam17 Map3k20 Depdc1a Zfp658 Fam13a Tusc3 Pbx4 Usp14 Negr1 Hspa2 Pcdh17 Zfp667 Fastkd5 Fam98a Naa40 Bola2 Lrfn5
Ap4e1 Mboat1 Frmpd4 Tob2 Smad3 Atf7ip B3galt1 Sypl1 Arhgef10l Fcmr Cep89 Zfp7 Tuba8 Sag Ctps1 Serinc5 Fam131b Samhd1 D5Ertd579e E2f8 Fryl Filip1l Ggnbp1 Lmo2 Rasgef1c
Gm28042 Stk3 Uqcc6 Thap12 Zfp974 Ighmbp2 Dhx34 Fbln1 Nphs1 Dlgap2 Etfrf1 Cacna1b Cacna2d4 Minpp1 Lemd1 Zfp940 Dgcr8 Atp11a Mast1 Rhobtb1 Yaf2 Gm20449 Dcaf6 Cisd3 Marchf4
Efcab11 Nagk Whamm Iqank1 Thap7 P4htm Ggact Adam12 Azin2 Pycr2 Acsf3 Rdh14 Samd5 Ak5 Trabd Ttc33 Rybp Gps2 Irf1 Frmd5 Lig3 Syngr4 Kif7 Gmppa Gprasp1
Smim17 Plcd4 Cuedc2 Dgki Fam120a Gm17268 Mast4 Eif4b Comt Numb Tgfbrap1 Smim7 Efcab9 Btbd7 Sox6 Cul2 Cwc25 Ermp1 Aff1 Ggcx Atf7 Rab2b Steap3 Mlst8 Abtb2
Ccdc107 Sf3b1 Zfp740 Slc22a5 Wapl Lysmd2 Mecp2 Rnf26 Mettl25b Gab1 Gga2 Dnah9 Pole3 Mrpl55 Cmtm1 Lrrfip2 Nemp2 Srsf7 Samm50 Gm11992 Lypla1 Hook3 Gpr161 Ago3 Gramd2b
Lzts3 Csrp2 Rrp1b Slc17a5 Ss18 Canx Adarb2 Prkacb Ccnyl1 Ptprm Or5p51 Tmem270 Havcr1 Krt77 Vsir Tmem184c Mindy1 Trappc2 Fam171a1 Atg13 Hgsnat Marf1 Zfp180 Fbxo2 Apba3
En1 Mapda Trmt1 Slc25a3 Anapc7 Prdm8 Gpbp1l1 Rusc1 Zbtb14 Ankhd1 Nlrx1 Sash1 Vps53 Ccdc25 Cacybp Ptbp3 Alg3 Atp1b3 Gadd45g Ube2e1 Crtc2 Shroom2 Zscan12 Adam23 Exosc10
Lrrc4 Gzmk Tspyl3 H2-T22 Pcmtd1 Mcm4 Ctnnbl1 Smarce1 Ephx3 Spata7 Mrps21 Cfdp1 Mpdu1 Hsph1 Ndufb10 Sv2c Hectd3 Lmbrd2 Draxin Hspb3 Zcwpw1 Tesc Wdr75 Tcaf1 Wdr82
Mal2 Gm10719 Slc25a26 Cdkal1 Mvd Lsm10 Ap5b1 Polr3h Retreg1 Timm17a Kif5a Rpp25 Ube3b Grsf1 Luzp2 Spag5 Shank3 Abcb1b Tle4 Atp11b Celf4 Zbtb21 Slc30a10 Cox18 Scaf11
Impa2 Gemin5 Ift52 Pigf Ogt Gnai3 Ruvbl2 Abcf1 Scg5 Tex264 Vmn2r2 Egr3 Maip1 Slc30a1 Trappc2l Panx1 Timm8a1 Piwil4 Rbm15b Mocs3 5930422O12Rik Med31 Avpi1 Stk24 Tmsb10
Depdc5 Tspan9 Dnaaf11 Stx4a Alg5 Gpr68 Mmp16 Rimkla Pabir1 Hypk Sh2d6 Hmbox1 Bpgm Abca1 Tnik Nudt4 Rsbn1l Pdk4 Sipa1 Ipo13 Sgtb Maff Cacna1c Muc1 1110004F10Rik
Ppp2r1b Rnf122 Tuba1a Ttc9c Ralb Dnaaf10 Ube2q2 Tfdp2 Tnfaip3 Zmiz2 Unk Slc33a1 Ppp1r14a Hdac6 Dpysl3 Yae1d1 Miga2 Smpdl3b Mns1 Ezr Glra1 Sltm Dnaja2 Slc25a36 Ccdc85b
Mul1 Rpl34 Stx7 Castor2 Mlec Vps72 Bend5 Nol12 Metap2 Sardh Zfp760 Map7d1 Mtnr1a Ift70a1 Folh1 Arfip1 Lrch2 Slc12a6 Ppp1r14b Rfng Sh3bgrl2 Syngr2 Vstm2l Zfp212 Hemk2
Rhbdl3 Narf Prkab2 Slc25a18 Smox Ramacl Nanp Rab36 Liat1 Dnaja1 Vcp Fbxo16 Elavl1 Hmgb1 Hells Slc35g1 Snx15 Sod2 Rad23a Asic4 Gfm2 Ndufa9 Akt1s1 Rgsl1 Rnf187
Pkm Ppme1 Hadha Tbc1d5 Zfp169 Mapre3 Cxcl14 Ptpre Mon1a Mms22l Ehd3 Ubxn7 Rnf6 Pde2a Gpd1l Ost4 Bbx Hint3 Cacng3 Fbxl14 Sgsm3 Homer1 Tusc2 Gcnt2 Ankrd10
Stil Tspan7 Gfod1 Meis2 Cidea Hexd Patl1 Sox11 Zbtb24 Arhgap1 Amfr Spcs2 Vps26a Pate2 Nfkbid Ube2m Zfp111 Lsp1 Utp6 Ascl1 Efhd2 Tex26 Actn4 Mtpn Cacna2d3
Fam168a Snap47 Zfp748 Zfp710 Dlg2 Gm20521 Vapa Prune1 Patj Ube4b Dnajc15 Hjurp Tmed8 Stx17 Selenos Zfp719 Rpl11 Igf1 Cacna1i Eif3k Ankib1 C4bp Tmem120b Bnip3 Rhcg
Src Lpar1 Snrpf Samd10 Jak1 Ergic2 Ube2c Rbm43 Dhx15 Pcbp2 Ccdc80 Snrnp48 Tbc1d23 Zfp128 Tsr3 Rft1 B3gat2 Mreg Dnajc10 Hexim1 Gcnt4 Zfp511 Shisa2 Pnpo Fibcd1
Gm28051 Met Enpp2 Klf10 Zfp26 Fbxw17 Recql4 Rab4b Nampt Dnal4 Clic4 Foxn2 Htr2b Gmppb Arhgef10 Gm14325 Phtf1 Hcn4 Fgf18 Lrrc8d Epha2 Iars2 Mycbp2 Coq7 Sun1
Zdhhc9 Prl3c1 Nxt2 Znrf2 Usb1 Slc25a11 Ttll1 Usp11 Gga1 Paip2b Gcc1 Slf1 Jazf1 Zfp423 Lrriq3 Sncaip Lrba Zfp575 Caly Slc75a1 Ccdc150 Farsb Otos Lman1 Usp2
Sf3a3 Zxdc Nek2 Mars2 Dctn3 Chmp1b2 Ogn Stau1 Zfp449 Lsm14a Gpt2 Crhr2 Ogfod2 Dazap1 Ube3d Arid1b Frem1 Carhsp1 Kif24 Mrtfa Ap2b1 Smad4 Dnajb11 Pkd1 Gabpa
Dnmt1 Erich1 Ipo11 Tmem120a Tmf1 Lrrc14 Plk3 Slc4a7 Vangl2 Ints8 Pomp Esrrb Abhd17c Naa20 Oat Ranbp10 Sar1b Kat7 Tmem9b Ppargc1a Zfp90 Trmt6 Sesn3 Slc23a2 Ddx42
Kalrn Zfp959 Kdm6a Cdip1 Tmem126a Acp2 Bloc1s2 Pim2 Spring1 Srebf2 Ggct Csrnp1 Smc3 Sntb2 Psap Phf6 Wipf3 Fasn Kctd3 Usp48 Col26a1 Synj1 Mis12 Palld Asf1a
Trim65 Cers1 Tspan14 Gemin7 Synpr Ipmk Zcchc8 Vti1b Mpst Samd8 Emc7 Gulp1 Nlgn2 Unc5c Ddx49 Tmem198b Galm Nup54 Lmo4 Matk Rab17 Bmp7 Wscd1 Cntnap5b Chka
Morc2a Mrpl44 Tbck Gm5444 Sf3b6 Fdft1 Rrs1 Cabp1 Psmd10 Htr3a Bbs12 Edrf1 Eprs1 Armcx4 Plscr1 Fbln7 Tmem53 P2rx7 Eipr1 Ttc19 Faap24 Nrip3 Ccnb2 Ssr4 Gss
Lynx1 Ccdc117 2310033P09Rik Gosr2 Ptprd Mtch2 Dpp8 Gk Pde1b Saysd1 Fkbp14 Eya4 Atp6ap2 Efhb Adgrb1 Cdc7 Frs2 Gm20458 Rpl10 Robo2 Rmnd5a Smim11 Xrcc3 Tmem63c Qtrt1
Pts Smarcd2 Tbc1d24 Nrg3 Ccdc112 Gnaq Rplp2 Crmp1 Map3k2 Rexo2 Rps6kb2 Efcab3 Lcp2 Syngap1 Clba1 Ube2h Hnrnpab Tbc1d22b Abhd16a Kif26b H2bc7 Kif2c Fam204a Banp Wnt5a
Tmem169 Rffl Mif Amigo3 Gpr158 Meiosin Atp8a2 Cadm3 Colgalt1 Shisa3 Plpp3 Praf2 Pmvk Foxj3 Hspa14 Aox4 Cklf Heatr5a Wdr95 Gfpt2 Cep78 Zfp273 Areg Ccdc116 Gm20403
Kansl2 Wdpcp Klhl32 Ptcd1 Cry2 Aida Zfp329 Flna Slc28a2 Itgb6 Neurod2 Lrp12 Hint1 Mis18bp1 Parpbp Myt1 Hcfc2 Taf8 Pck2 Lrrc49 Adnp Zfp292 Poglut1 Xntrpc Rnf149
Myb Wdr59 Ufd1 Actl11 Rasa2 Men1 Rsrc1 Prkx Phb1 Zfp821 Lztr1 Tmem94 Snip1 Kat2b Rnf25 Nrn1l Ttc9b Kazald1 Gpm6a Dpp9 Atxn7l3b Rgs6 Samd12 Ehd4 Il20rb
Gripap1 Dpysl5 Dpf2 Gpsm2 Letm1 Smpd3 Ppwd1 Creb1 Frmd4a Lgals3 Ido2 Dtwd2 Ddx1 Daglb Supv3l1 Parl B430305J03Rik Spc24 Dab2ip Rab27a Fibp Ap3m2 Mllt1 Ppp6r1 Upf3a
Frzb Nherf1 Nln Gpatch4 H2bc21 Wwc1 Liph Abcc1 Ttf1 Degs2 Gpr85 Osbpl8 Isoc1 Tchp Ankrd13c Galnt12 Rpap2 Grid1 Wdtc1 Rundc1 Stard5 Robo3 Pold3 Tspan33 Scn1b
Nme2 Nipsnap1 Trpc1 Pinx1 Nsd2 Mxi1 Cnot8 Xkr4 Tspan5 Wdr45 Uri1 Mon2 Rttn Srpra Uros Luc7l3 Prrg2 Ttc39d Mrpl21 Ampd3 Vtn Fry Crybb1 Coa4 Smtn
Cep104 Eml1 Chd6 Pnisr Efhc1 Pias3 Kidins220 Inppl1 Aox3 Serpinb10 Gm10840 Aqp9 Ngdn Map1lc3b Supt16 Kif3c Mypop Eci2 Prkn Itgb1bp1 Fam114a2 Psmd5 Ccdc162 Cdk2ap1 Plxnd1
F2rl2 Aco2 Tmed4 Atg2b Pla2g4e Dmtf1 Lipt2 Zfp414 Spopl Rasgrp3 Gabra4 Pdgfra Tmem74b Kiss1r Lrrn1 Commd6 Svbp Myh14 Acap2 Fam163a Pja2 Cul9 Cox8a Rpl19 Ercc5
Abce1 Bhlhe40 Gtpbp10 Polr2a Slc25a5 Slc25a29 Mapk8ip2 Zfp119b Tmem266 Thtpa Mad2l1 Gpr149 Thap4 Zfp764l1 Mier3 Agpat4 Afg3l2 Jarid2 Tmem165 Vkorc1l1 Tpcn2 Cmc2 Ube2g1 Rbbp9 Npc1
Egfr Wdr17 Ces1a Csrnp3 Ublcp1 Trpt1 Srsf11 L2hgdh Rps11 Mtnd6 Sncb Zmynd19 Tgm6 Cnih4 Ddit4 Unc13c Pcolce2 Pik3cb Smim18 Coasy Cox19 Nf2 Prpf4b Grhl1 Neurod1
Elovl5 Tnfaip1 Bpifa1 Med19 Ppil6 Csnk1a1 Tra2b H2ac25 Slc30a9 Cdc50a Sprr1a Psmd9 Fbxo3 Itih3 Stard6 Wdr25 Dock7 Cdc45 Kansl1l Mpped2 Rabgap1l Trps1 Abcb10 Tmem150c Ptov1
Zyx Fahd1 Hs6st1 Tm2d1 Cyb561d1 Chd8 Pfn2 Tent5a Slc25a10 Cep55 Nedd4l Mydgf Rsad1 Myo5b Lama1 Homer3 Cops8 Ogdhl Neto1 Tbp Ufc1 Carinh Dgke Ddit3 Slc9a5
H13 Atpaf1 Diaph3 Pea15a Atrnl1 Ptchd1as Sfxn4 Kif11 Gm527 Prima1 Lyrm9 Vegfa Ninj2 Pum2 Ugt1a6a Aggf1 Gprasp2 Zdhhc18 Zfp296 Hectd1 Ppp3ca Tomm40 Ddah2 Mterf4 Cxcl10
Dlk2 Tmem9 Map4 Grhpr Prcd Tro Mtor Zbtb41 Klhl18 Pdk1 Grin1 Pigu Arhgap44 Ube2d2a Vdac3 Abcg2 Dsel Fgf21 Cmss1 Tlnrd1 Galr1 Ctsb Skap2 Ascc3 Eif3f
Pop4 Trmt1l Stxbp5 Ppm1a Phf19 H2bc9 Tlk2 Elf5 Pold4 Lap3 Tut4 Zfp39 Kank1 Neu1 Tapt1 Tfip11 Atf6 Tmem38a Tnfaip6 Zfp608 Txnl4b Morc4 Mafb Syf2 Ndufb8
Wdr62 Zfp688 Isg20l2 Emc1 Tceal8 Npat Plec Bzw1 Arid3a Mrpl49 Psd Gsto2 Cyb5a C2cd4b Atp6v1g2 Gm20695 Nudcd2 Xndc1 Nedd1 Mrpl33 Sfxn1 Zwint Acot7 Acat2 Nfyc
Hyls1 Nif3l1 Fbh1 Rock1 Prune2 Mtr Impdh2 Cyp51 Haus4 Oxsm Vmp1 Mtmr3 Mroh5 Tmem161a Tmem123 Ap3m1 Tmem39b Bcl2l1 Tctn3 Rsph1 Rnf10 Chd9 Hscb Stn1 Clns1a
Ints5 Ngrn Rnf141 Nrg4 Chfr Chchd6 Elapor2 Synj2bp Cnot4 Stk17b Ippk Ccdc134 Kcnq2 Spin4 Usp33 Ppp1cc Topors Copb1 Idi1 Pds5a Hirip3 Pan2 Egln1 Mrpl20 Rpe
Txlna Cep57l1 Lgalsl Dapk1 Filip1 Srp14 Sema5a Smim43 Thbs1 Pdcd4 Bach2 Ssrp1 Fbxo33 Champ1 Helb Myl12a Cd164l2 Xpnpep1 Zfp644 Zfp976 Rhbdd3 Mamstr Cdc26 Lrriq1 Il15ra
Lrrc10b Fancd2 Dpf3 Pcdhga12 Plcl2 Wars1 Ttyh3 Nup85 Cacna1h Exosc3 Larp4b Catspere2 Pkmyt1 Krtap14 Fgfr1op2 Rnf144a Cdo1 C1qtnf6 Vmn2r85 Rora 4930555F03Rik Bud31 Atp8b2 Erh Sde2
Nectin3 Vldlr Fbn2 Exoc2 Syt12 Or10ag2 Slc18b1 Nipsnap2 Tac1 Mrpl27 Inafm2 Camk2d Pigv Pmepa1 Ak8 Trappc14 Btf3l4 Ift74 Stk36 C1qtnf7 Epo Gpd2 Rpusd2 Slc1a5 Ccdc12
Rsph4a Akr1b8 Parm1 Slc19a2 Slc9a6 Tmem60 Ncoa6 Tet1 Stom Dcaf12 Tmem70 Mkx Pmm2 Psma5 Plekhm3 Kcnj3 Mfsd8 Ier3 Bax Abhd17b Rpl15 Tmem267 Slc35e2 Wdr36 Ddn
Ppic Vps33b Rngtt Ang Zhx3 St6galnac6 Atg12 Zfp703 Rps6ka5 Acbd3 Zfp184 Atad2 Ubtd1 Dip2b Lpcat1 Rnft1 Nkain2 Vma21 Sav1 Slitrk3 Rbck1 Usf1 Ubl5 Cfap97 Pdpr
Psmc1 Rap1a Rad54l2 Ephb4 Xpnpep3 Ifih1 Tnip1 Dnajc16 Hax1 Mlf2 Gak Bid Mtln Dcaf1 Ppp1r1b Mecom Camkk2 Pabpc4l Slc24a3 Map1b Cpap Ndufs7 Frat1 Pam Plcd1
Atpsckmt Nhlrc2 Socs4 Zmat3 Fcsk Spout1 Scrn2 Nat8l Edc3 Ccng1 Tmem242 Srsf9 Ksr1 Mthfd2l Dcaf5 Dhx16 Cmtm4 Siah2 Zfp566 Hyi Elovl1 Mboat2 Commd9 Nfya Grik4
Fbxl17 Mstn Cwf19l2 Hs3st1 Taf1a Nynrin H2bc22 Abtb3 Bcl7b Appbp2 Nfkbiz Fgf3 Gxylt2 Stk40 Hs3st3b1 Nars1 Rfx3 Nebl Tmem33 Klf2 Mpc1 Spsb2 Fam149b Rnf216 B4gat1
Stac2 Eef2kmt Atp5f1c Asxl3 Chmp1a Lingo2 Psph Snx30 Cfap20dc Elavl3 Apoh Mid1ip1 Fbxo4 Pigw Son Itprip Cdc25c Adgrb3 Dis3l Hdac5 Acly Brinp1 Cox6a1 Zfp69 Bbs10
Ppp2r2d Snrpd2 Tnfrsf23 Fpgt AW554918 Cadps Efcab8 Ywhaz Sema3d Lin37 Dnhd1 Dyrk1a Zfp36l2 Peg10 Fbxo41 Kin Cdkn1b Rhov Abcb4 4931429L15Rik Slc16a3 Lyplal1 Neil2 Cend1 Dmxl2
Pcna Arrdc4 Tbc1d25 Mllt6 Glra2 Ubap2l Foxg1 Specc1l Paf1 Nedd9 Zfp426 Fam91a1 Rfx7 Orc4 Dcps Napa Bend7 Psmb1 Dhrs7b Ube2s Slc45a4 Sqstm1 Lyzl4 Armc10 Med21
Ap3s2 Il12a Frs3 C1ql4 Mrps30 Pde4a Iffo2 Dstn Slc35a4 Spata31d1b Tbce Brix1 Mdga2 Rims4 Ccnjl Hsp90b1 Tex9 Trpm4 Slc4a8 Khdrbs1 Nap1l3 Hist1h2ap Fermt2 Bsg Zfp518b
Trim17 Septin2 Heatr1 Ptprk Bmf Plcg1 Nmt2 Atp5mc1 Acyp1 Ccdc34 Tmcc2 Chchd5 Rpl30 Atp2c1 Zbtb7c Stpg1 Klf13 Tmem131l Arfgap3 Rnd3 Omg Mmp15 Kcnj15 Coq10b Pura
Pola1 Sgcb 2810021J22Rik Mapk1 Bloc1s4 Rab3gap2 Htra1 Ddit4l Sema4b Nfkbil1 Mst1 Notch3 Piezo1 Mterf3 Add3 Rps17 Phospho1 Fyb1 Slc7a1 Rtca Zim1 Fbln5 Spmap2l Golim4 Prps1l3
Maneal Cep295 Trim2 Garnl3 Dph3 Uhmk1 Shisal2a Cse1l Gad1 Hmgb2 Fbxo34 Invs Fbxw5 Ccr10 Ttc7 Fam20c Neurog1 Wwp1 Lonp2 Tmem198 Gm8113 Casp7 Crls1 Mogat1 Mob1b
Mpi Hacd1 Ldlrap1 Slx4 Smg5 Arhgef40 Hic1 Stambpl1 Uba5 Ptp4a2 Ubr7 Efcab7 Fkbp5 Ank2 Hrh1 Slc1a4 Rasl11b Atat1 Acox3 Unc13b Spaca6 Pou2f1 Rufy1 Klhl26 Eef1akmt3
Myo19 Ppp1r12b Idh3g Smim30 Elof1 Ect2 Pex6 Kdsr Cyb561 Aasdh Aamp Zfp957 Ushbp1 Eif3b Dhdds Nadk2 Cdh4 Alg11 Tgfb3 Kif21b Park7 Ttc23 Tmx2 Nck2 Csnk2b
Repin1 Bacc1 Elavl4 Abhd8 Fzd2 Ppib Ror2 Atg2a Nrxn3 Exoc6b Dpf1 Adgrl1 Atp8b1 Cic Cdc16 Parp2 Dusp14 Zfp1 Ccdc69 Polq Rgs22 Capza1 Nt5dc1
